THAP11 (Homo sapiens): relations recorded in MSigDB transcription factor motif sets

THAP11 has its expression controlled by DBP; E2F1; ELK1; FOXA1; GABPA; GABPB2; HNF1A; LEF1; NF1; NRF1; SP3; TCF3; TFAP2A; TFAP2C.